Pancreas Development
Homo sapiens, miEAA, TAM Function precursor

microRNAs (3):
- hsa-let-7e
- hsa-mir-30d
- hsa-mir-375
